Disease: autosomal recessive cerebellar ataxia
Species: Saccharomyces cerevisiae S288C
Database: Alliance of Genome Resources disease annotations
Description: A cerebellar ataxia that has material basis in autosomal recessive inheritance.
Identifier: DOID:0050950
Parent terms: is a autosomal recessive disease; is a cerebellar ataxia
Child terms with annotated genes: early-onset ataxia with oculomotor apraxia and hypoalbuminemia (1); cerebellar ataxia, impaired intellectual development, and dysequilibrium syndrome (2); autosomal recessive spinocerebellar ataxia 10 (1); primary coenzyme Q10 deficiency 4 (1); autosomal recessive spinocerebellar ataxia 28 (1); autosomal recessive spinocerebellar ataxia 29 (1); autosomal recessive spinocerebellar ataxia 30 (1); autosomal recessive spinocerebellar ataxia 31 (1); autosomal recessive spinocerebellar ataxia 32 (2); autosomal recessive spinocerebellar ataxia 16 (1); autosomal recessive spinocerebellar ataxia 12 (1); autosomal recessive spinocerebellar ataxia 2 (1); autosomal recessive spinocerebellar ataxia 17 (1); autosomal recessive spinocerebellar ataxia 20 (1); Marinesco-Sjogren syndrome (1); autosomal recessive spinocerebellar ataxia 25 (1); ataxia-oculomotor apraxia 4 (1); autosomal recessive spinocerebellar ataxia 21 (1); autosomal recessive spinocerebellar ataxia 4 (1); ataxia telangiectasia (10); Friedreich ataxia (1); Autosomal Recessive Spinocerebellar Ataxia with Axonal Neuropathy (2)
Evidence codes: ISS sequence or structural similarity

Associated genes (1):
- THG1 (tRNA guanylyltransferase): implicated, ISS based on THG1L (Hsa) PMID:27307223

Further genes annotated to more specific terms (32):
TSA2, YFH1, SSA2, TAH1, MRE11, HNT3, VPS13, SSA3, ENV9, TDP1, HDA1, DRN1, IST2, SSA1, TEL1, CEX1, CYM1, MEC1, TPP1, SSA4, TSA1, VPS41, MDM1, MAS2, ATG5,
DRS2, SIL1, TUB2, COQ8, SEN1, ATG7, POL30
